Regulator (lncRNA or gene): GAU1 (GALNT8 antisense upstream 1)
Species: Homo sapiens
Database: LncTarD

Positively regulated targets (1):
- GALNT8 (polypeptide N-acetylgalactosaminyltransferase 8): Colorectal cancer, cell cycle(+);cell proliferation(+);chemoresistance(+);prognosis; PMID 34239555
